# tao

Organism: Homo sapiens
Source: Harmonizome dataset GeneRIF Biological Term Annotations
Set type: biological term
Association: gene-biological term associations from literature-supported statements describing functions of genes
Measurement: association by literature curation

Genes (10):
CD40 HSD11B1 IL1B IL6 MAPK1 PPARG TAOK1 TG THY1 TSHR
